Organism: Rattus norvegicus
Source: miEAA, GO Annotations indirect mature

microRNAs (9):
- rno-miR-26b-5p
- rno-miR-21-5p
- rno-miR-144-3p
- rno-miR-26a-5p
- rno-miR-132-3p
- rno-miR-216a-5p
- rno-miR-21-3p
- rno-miR-351-5p
- rno-miR-212-3p

microRNA set: regulation of B cell apoptotic process (GO:0002902)
